Organism: Candida albicans SC5314
Source: Gene Ontology annotations
Aspect: molecular function
Evidence codes: IBA biological aspect of ancestor; IEA electronic annotation; ISO sequence orthology

Genes annotated directly (4):
- CAALFM_C403140CA (Elongator subunit): contributes to, IBA
- CAALFM_C704200CA (Ran GTPase-binding protein): enables, IEA; IBA
- GCD11 (translation initiation factor eIF2 subunit gamma): contributes to, IBA
- UTP8 (Utp8p): enables, ISO PMID:19370060

Genes annotated directly: enables, IEA (9):
CAALFM_CR03200CA, CAALFM_CR02100CA, FRS2, CAALFM_CR03400WA, NCS2, MSF1, CAALFM_CR03110WA, CAALFM_C400880WA, ILS1

Genes annotated directly: enables, IBA (11):
- CAALFM_CR04300WA
- CAALFM_C401500WA (uncharacterized protein)
- CAALFM_C600390WA (putative serine--tRNA ligase)
- CAALFM_C700330CA (threonylcarbamoyladenylate synthase)
- CAALFM_C102430CA (uncharacterized protein)
- MSK1 (lysine--tRNA ligase)
- CAALFM_C206480WA
- CAALFM_CR01820WA (uncharacterized protein)
- SES1 (serine--tRNA ligase)
- TRM9
- KRS1 (lysine--tRNA ligase)

GO term: tRNA binding
Binding to a transfer RNA.
Identifier: GO:0000049
Parent terms: is a RNA binding
